Organism: Homo sapiens
Source: Harmonizome dataset DISEASES Text-mining Gene-Disease Association Evidence Scores
Set type: disease
Association: gene-disease associations from automated text-mining of biomedical literature
Measurement: association by text-mining

Genes (81):
TEF TAC1 GLRA1 TRPM8 ATP12A ATP4A VASN BCHE ALB TRPV1 C11orf40 ERCC8 MMP8 PITX1 CRP GAA ACE2 CLEC3A CLEC2B ACE WDR5 LACTB CLEC10A COPS2 PRKAG2
RAET1E COL4A6 NALF2 RD3 SEMA6C PABPN1 LCK ECM1 HRH2 IGLV3-9 KLK11 SLC16A2 REXO1L1P ASPN NIPBL ATXN3 MID2 RAB27A OR10K1 UBA52 GNB1 CAMP ACHE CYP27A1 RDH11
ELANE FKBP4 WIPF2 ZMPSTE24 GK NAIP KNTC1 ANO1 NPC2 IGLV2-8 PHF1 MUC5B NDUFB11 RHCE TPI1 MYLK ATRX ALPG ALPP ALPL CCL3 TNF PTGIR OR10T2 DAXX
CHIT1 UROD OR4F29 PIK3C2A COL4A5 NPC1

Set: aspiration pneumonia
A bacterial pneumonia which is an acute pulmonary inflammatory response that develops after the inhalation of colonized oropharyngeal material containing bacteria. It is seen in individuals with dysphagia and gastric dysmotility. The disease has_symptom tachypnea and has_symptom cough. (Human Disease Ontology, DOID_0050152)
